Organism: Homo sapiens
Source: Enrichr library Virus-Host PPI P-HIPSTer 2020
Set type: human proteins that interact, or are predicted to interact, with a virus or viral protein
Resource: http://phipster.org/

Genes (20):
- GRB2 (growth factor receptor bound protein 2)
- NPM1 (nucleophosmin 1)
- SFN (stratifin)
- APP (amyloid beta precursor protein)
- DYNLL1 (dynein light chain LC8-type 1)
- DNAL4 (dynein axonemal light chain 4)
- EP300 (EP300 lysine acetyltransferase)
- SRC (SRC proto-oncogene, non-receptor tyrosine kinase)
- YWHAH (tyrosine 3-monooxygenase/tryptophan 5-monooxygenase activation protein eta)
- YWHAG (tyrosine 3-monooxygenase/tryptophan 5-monooxygenase activation protein gamma)
- STAT3 (signal transducer and activator of transcription 3)
- YWHAQ (tyrosine 3-monooxygenase/tryptophan 5-monooxygenase activation protein theta)
- ATM (ATM serine/threonine kinase)
- STAT1 (signal transducer and activator of transcription 1)
- YWHAE (tyrosine 3-monooxygenase/tryptophan 5-monooxygenase activation protein epsilon)
- DYNLL2 (dynein light chain LC8-type 2)
- YWHAZ (tyrosine 3-monooxygenase/tryptophan 5-monooxygenase activation protein zeta)
- FN1 (fibronectin 1)
- ELAVL1 (ELAV like RNA binding protein 1)
- YWHAB (tyrosine 3-monooxygenase/tryptophan 5-monooxygenase activation protein beta)

Gene set: Saffold virus capsid protein VP2
